Organism: Homo sapiens
Source: miEAA, NPInter mature

microRNAs (28):
hsa-miR-101-3p, hsa-miR-1284, hsa-miR-1297, hsa-miR-1305, hsa-miR-130a-3p, hsa-miR-134-5p, hsa-miR-154-3p, hsa-miR-181a-3p, hsa-miR-181b-5p, hsa-miR-181c-3p, hsa-miR-181d-5p, hsa-miR-26a-2-3p, hsa-miR-26b-3p, hsa-miR-302c-3p, hsa-miR-3118, hsa-miR-3143, hsa-miR-323a-3p, hsa-miR-323b-3p, hsa-miR-335-3p, hsa-miR-338-3p, hsa-miR-410-3p, hsa-miR-4465, hsa-miR-498-5p, hsa-miR-543, hsa-miR-548l,
hsa-miR-570-3p, hsa-miR-885-3p, hsa-miR-943

microRNA set: RPGR
